Organism: Mus musculus
Source: Enrichr library TargetScan microRNA 2017
Set type: predicted targets of a microRNA
Resource: http://www.targetscan.org/

Genes (571):
Aars2, Abca1, Abl1, Abtb3, Acsf3, Actr1a, Acvr1b, Acvr2b, Acvrl1, Adamtsl1, Adap1, Adat2, Adgrl1, ADIRF, Adora2a, Aff3, Agfg2, Ago4, Ak5, Alkbh4, ALPP, Amigo3, Angel2, Ank1, Ankrd40,
Anks6, Ap1m2, Apln, App, Appbp2, Aqp2, Arb2a, Arf5, Arfgap2, Arfgap3, Arhgap1, Arhgap40, Arhgef12, Arid3b, Arl3, Arnt2, Arrdc3, Ascc3, Atp6v0a1, Atp6v1c2, Atp8a2, Atp8b2, Avil, Baalc, Bahcc1,
Baiap2, Baiap3, Barx1, Bbc3, Bcl2l11, Bcl7a, Bcorl1, Bend3, Bex4, Bhlhe22, Bhlhe41, Bhmt, Bicd2, Bmp3, Bmp6, Bnip2, Brd4, Brms1l, Bsn, Btaf1, Btg2, C15ORF39, C15ORF41, C16ORF71, C1ORF127,
C1QTNF8, C4ORF19, C6ORF222, C9, Cab39l, Calm1, Calm3, Calu, Camk2n2, Camkk1, Caskin1, Cavin1, Ccr7, Cd300lg, Cd6, Cd72, Cdc14a, Cdh20, Cdhr3, Cdk12, Cdk14, Cdk5r1, Cds2, Ceacam1, Cebpa,
Cebpb, Celf2, Cend1, Cep104, Cep131, Chd3, Chst12, Cisd1, Cldn14, Clec3b, Clip2, Clk3, Cnnm2, Col10a1, Col2a1, Col7a1, Cops7b, Coro2a, Cracr2b, Creg2, Crhr2, Crispld2, Csnk1d, Csrnp2, Ctdspl,
Ctsl, Cyp26b1, Dab2ip, Dcaf15, DCANP1, Ddi2, Ddx21, Ddx24, Dgat2, Dgkg, Dhodh, Dicer1, Disc1, Dmtn, Dnajb12, Dnmbp, Dok4, Dpp9, Dpy19l1, E2f1, Ebf1, Ece1, Ednrb, Efhd2, Egflam,
Eif1, Eif4ebp2, Elavl3, Eng, Eomes, Epb41l1, Epop, Erlin1, Ermp1, Espn, Etf1, Exoc3l2, Faap20, Fads1, Faf2, Fam110b, Fam131a, Fam169b, Fam53c, Fam89a, Fbxl18, Fbxo31, Fech, Fgd5, Fgf1,
Fgfr2, Fndc4, Fosl2, Foxe3, Foxf2, Foxj1, Foxp4, Frat2, Frmd4b, Frmd6, Frmpd4, Fstl4, Rufy3, Galnt18, Garin1b, Gata2, Gcgr, Gcn1, Gdf5, Gemin7, Gjb3, Gltp, Gna13, Gnb2, Gng3,
Golga7, Gpr176, Gramd2b, Grem2, Grid1, Grm1, Gsto2, H1f0, Habp2, Hddc3, Hdhd5, Hgs, Hmbox1, Hoxb8, Hoxc6, Hoxd11, Hps1, Hrk, Hs6st3, Hsd17b12, Hspa4l, Hycc1, Ier5l, Igf2, Igf2bp1,
Igfbp5, Il17ra, Il24, Il25, Ipo9, Iqce, Iqsec3, Itgb3, Itprip, Jade2, Jakmip3, Jph3, Kazald1, Kcnb1, Kcnh2, Kcnk3, Kcnk5, Kctd7, Kif21b, Kif3b, Klf4, Klhdc10, Klhdc4, Klhl29, Klhl3,
Klrg1, Kmt2b, Kng1, Larp1, Ldlrad2, Lef1, LINC01465, Lmln, Lmo3, Lmx1a, Lonrf1, Loxl1, Lratd1, Lrrc10b, Lrrc8e, Lrtm1, Ltbp2, Lynx1, Lypla2, Lzts2, Mab21l1, Man2a2, Manba, Map2k7, Map6,
Mapk15, Matcap1, Mbd2, Mcat, Mcm6, Med13l, Mef2a, Mef2d, Meis2, Melk, Metap1, Mfn2, Mgat3, Mgat4a, Mgat4b, Micos10, Mknk2, Mlc1, Mllt11, Mob2, Mpdu1, Mprip, Mrpl3, Ms4a12, Mturn,
Mxd3, Mylk2, Myo1d, Myo3a, Myod1, Nacc2, Naif1, Nars2, Nat8l, Nckap1, Ndel1, Ndufa6, Neil2, Nfib, Nfix, Nipa1, Nipal3, Nkd1, Nkx2-3, Nkx2-9, Nlgn2, Nln, Nod2, Nptx1, Nt5dc3,
Ntrk2, Nufip1, Oasl2, Obscn, Ocrl, Odad3, Ola1, Onecut2, Osbpl7, Osgin2, Otos, Oxnad1, Pacsin1, Pakap, Pappa, Pag1, Parp16, Pbx1, Pcsk5, Pcyt2, Pde10a, Pdgfb, Pdgfrb, Pdlim3, Pdlim5, Pex11b,
Ggt1, Pi15, Pi4k2a, Pim1, Pip4k2c, Pitpnb, Pitpnm2, Pla2g12a, Plag1, Plce1, Plekha6, Plxnb2, Plxnd1, Pnoc, Podxl, Podxl2, Ppan, Ppfia4, Ppp1r37, Ppp1r9b, Ppp2r2c, Prdm2, Prex1, Prkar1b, Prkcb,
Prkd3, Rax, Prpsap2, Psmd3, Psmd4, Psmd8, Ptbp1, Ptpdc1, Ptpn1, Ptpn14, Ptprb, Ptprd, Pwp2, R3hdm4, Rab23, Rab36, Rab8a, Ralgds, Rasl10b, Rassf3, Rbfox2, Rbm47, Rbmx, Rcc2, Rhod,
Rhoq, Ric8b, Rimkla, Rims4, Rnf43, Rnpepl1, Rpl22, Rrbp1, Runx1, Runx1t1, Rusc2, Samhd1, Sash1, Satb2, Sbf1, Sbf2, Scrt1, Scrt2, Sec14l3, Sec31b, Sema4c, Sema7a, Senp5, Sertad2, Setd5,
Setd7, Setx, Sfrp5, Sgk1, Shank3, Shisa9, Sim2, Slc12a4, Slc12a5, Slc15a4, Slc1a2, Slc22a3, Slc25a1, Slc26a11, Slc2a8, Slc35a2, Slc35d1, Slc35f2, Slc41a2, Slc4a4, Rft1, Slco5a1, Smad9, Smtnl2, Snrpg,
Sntb2, Snx33, Snx8, Sorcs1, Sorcs2, Sort1, Sox14, Sox21, Spatc1, Spatc1l, Specc1l, Speg, Spi1, Spry1, Srrd, Srrm3, Sstr2, Ssx2ip, St6gal1, Stc2, Stk16, Stk35, Stk36, Stx1a, Stx6,
Stx7, Suds3, Sulf2, Syf2, Syk, Syt3, Szt2, Taok1, Tbc1d15, Tbc1d22b, Tcf3, Tcf4, Tdg, Tef, Tenm4, Tet3, Tex22, Tfeb, Thrap3, Thrb, Tifab, Tldc2, Tle3, Tlx1, Tmbim6,
Tmem121b, Tmem192, Tmem259, Tmem41a, Tmem59, Tmprss13, Tmprss4, Tmtc1, Tnni1, Tnrc18, Tnrc6b, Tob2, Traf3, Trim66, Trim67, Trim9, Tspan11, Tspan15, Tspan18, Tspan9, Ttc17, Ttyh3, Tyrobp, Ubap1, Ube2k,
Ube2l3, Ube2ql1, Unc5a, Urb1, Usb1, Ushbp1, Usp13, Usp24, Usp25, Ust, Vamp1, Vangl2, Vax1, Vegfa, Vezf1, Vsig10, Vsir, Vti1a, Vwa1, Vwce, Wasf3, Wnt2b, Wnt4, Wwc1, Wwc2,
Xkr7, Xylt2, Ykt6, Yod1, Zbtb24, Zbtb39, Zbtb48, Zc3h7b, Zdhhc1, Zdhhc21, Zdhhc8, Zfand2b, Zfp143, Zfp276, Zfp512b, Zfyve27, ZNF469, ZNF648, ZNF747, Zswim3

Gene set: mmu-miR-1946b
